Organism: Arabidopsis thaliana
Source: miEAA, miRBase Seed family mature

microRNAs (2):
ath-miR3932a ath-miR3932b-3p

microRNA set: ACUUUGU
